# Brain (part 5 of 5)

Organism: Homo sapiens
Source: Enrichr library Jensen TISSUES
Set type: genes or proteins expressed in a tissue or cell type
Resource: http://tissues.jensenlab.org/

Genes, continued:
SPATA18, SPATA2, SPATA20, SPATA24, SPATA2L, SPATA3, SPATA33, SPATA6, SPATA7, SPATA8, SPATC1, SPATS2, SPATS2L, SPC25, SPCS1, SPCS2, SPCS3, SPDEF, SPDL1, SPDYE1, SPDYE2, SPDYE3, SPECC1, SPECC1L, SPEF1,
SPEF2, SPEG, SPEN, SPG11, SPG21, SPG7, SPHK1, SPHK2, SPHKAP, SPIC, SPICE1, SPIDR, SPIN1, SPIN2A, SPIN2B, SPIN3, SPIN4, SPINDOC, SPINK2, SPINT2, SPINT4, SPIRE1, SPIRE2, SPMIP6, SPNS1,
SPNS2, SPOCD1, SPOCK1, SPOCK2, SPOCK3, SPON2, SPOP, SPOPL, SPOUT1, SPP1, SPPL2A, SPPL3, SPR, SPRED1, SPRED2, SPRED3, SPRING1, SPRR2A, SPRR2B, SPRR2D, SPRR2E, SPRR2G, SPRR3, SPRY1, SPRY2,
SPRY3, SPRY4, SPRYD3, SPRYD4, SPRYD7, SPSB1, SPSB3, SPTA1, SPTAN1, SPTB, SPTBN1, SPTBN2, SPTBN4, SPTBN5, SPTLC1, SPTLC2, SPTSSA, SPTSSB, SPTY2D1, SPX, SQLE, SQOR, SQSTM1, SRA1, SRBD1,
SRC, SRCAP, SRCIN1, SRD5A1, SRD5A3, SREBF1, SREBF2, SREK1, SRF, SRGAP1, SRGAP2, SRGAP3, SRGN, SRI, SRM, SRMS, SRP14, SRP19, SRP54, SRP68, SRP72, SRP9, SRPK1, SRPK2, SRPK3,
SRPRA, SRPRB, SRPX, SRPX2, SRR, SRRD, SRRM1, SRRM2, SRRM3, SRRM4, SRRT, SRSF1, SRSF10, SRSF11, SRSF12, SRSF2, SRSF3, SRSF4, SRSF5, SRSF6, SRSF7, SRSF9, SRXN1, SS18, SS18L1,
SS18L2, SSB, SSBP1, SSBP2, SSBP3, SSBP4, SSH1, SSH2, SSH3, SSNA1, SSPN, SSR1, SSR2, SSR3, SSR4, SSRP1, SST, SSTR1, SSTR2, SSTR4, SSU72, SSX2IP, ST13, ST18, ST3GAL1,
ST3GAL2, ST3GAL3, ST3GAL4, ST3GAL5, ST3GAL6, ST6GAL1, ST6GAL2, ST6GALNAC1, ST6GALNAC2, ST6GALNAC3, ST6GALNAC4, ST6GALNAC5, ST6GALNAC6, ST7, ST7L, ST8SIA1, ST8SIA2, ST8SIA3, ST8SIA4, ST8SIA5, STAB1, STAB2, STAC, STAC2, STAG1,
STAG2, STAG3, STAM, STAM2, STAMBP, STAMBPL1, STAP2, STAR, STARD10, STARD13, STARD3, STARD3NL, STARD4, STARD5, STARD7, STARD8, STARD9, STAT1, STAT2, STAT3, STAT4, STAT5A, STAT5B, STAT6, STAU1,
STAU2, STBD1, STC1, STC2, STEAP2, STEAP3, STEEP1, STIM1, STIM2, STIMATE-MUSTN1, STING1, STIP1, STK10, STK11, STK11IP, STK16, STK17A, STK17B, STK25, STK26, STK3, STK31, STK32A, STK32B, STK32C,
STK33, STK35, STK36, STK38, STK38L, STK39, STK4, STK40, STKLD1, STMN1, STMN2, STMN3, STMN4, STN1, STOM, STOML1, STOML2, STOML3, STON2, STOX2, STPG1, STPG4, STRA13, STRA6, STRADB,
STRAP, STRBP, STRC, STRIP1, STRIP2, STRN, STRN3, STRN4, STS, STT3A, STT3B, STUB1, STUM, STX10, STX12, STX16, STX17, STX18, STX1A, STX1B, STX2, STX3, STX4, STX5, STX6,
STX7, STX8, STXBP1, STXBP2, STXBP3, STXBP5, STXBP5L, STXBP6, STYK1, STYX, STYXL1, SUB1, SUCLA2, SUCLG1, SUCLG2, SUCO, SUDS3, SUFU, SUGCT, SUGP1, SUGP2, SUGT1, SULF1, SULF2, SULT1A1,
SULT1A2, SULT1A4, SULT1E1, SULT2A1, SULT4A1, SUMF1, SUMF2, SUMO1, SUMO2, SUMO3, SUMO4, SUN1, SUN2, SUOX, SUPT16H, SUPT20H, SUPT3H, SUPT4H1, SUPT5H, SUPT6H, SUPT7L, SUPV3L1, SURF1, SURF2, SURF4,
SURF6, SUSD2, SUSD4, SUSD6, SUV39H1, SUV39H2, SUZ12, SV2A, SV2B, SVEP1, SVIL, SVIP, SVOP, SVOPL, SWAP70, SWT1, SYAP1, SYBU, SYDE1, SYDE2, SYF2, SYK, SYMPK, SYN1, SYN3,
SYNC, SYNCRIP, SYNDIG1, SYNDIG1L, SYNE1, SYNE2, SYNE3, SYNGAP1, SYNGR1, SYNGR2, SYNGR3, SYNJ1, SYNJ2, SYNJ2BP, SYNM, SYNPO, SYNPO2, SYNPR, SYNRG, SYP, SYPL1, SYS1, SYT1, SYT10, SYT11,
SYT12, SYT13, SYT15, SYT17, SYT2, SYT3, SYT4, SYT5, SYT6, SYT7, SYT9, SYTL1, SYTL2, SYTL4, SYVN1, SZRD1, SZT2, TAB1, TAB2, TAB3, TAC1, TACC1, TACC2, TACO1, TACR1,
TADA1, TADA2A, TADA2B, TADA3, TAF1, TAF10, TAF11, TAF12, TAF13, TAF15, TAF1B, TAF1C, TAF1D, TAF1L, TAF2, TAF3, TAF4, TAF4B, TAF5, TAF5L, TAF6, TAF6L, TAF7, TAF8, TAF9,
TAF9B, TAFA1, TAFA2, TAFA4, TAFA5, TAFAZZIN, TAGAP, TAGLN, TAGLN2, TAGLN3, TALDO1, TAMALIN, TAMM41, TANC1, TANC2, TANGO2, TANGO6, TANK, TAOK1, TAOK2, TAOK3, TAP1, TAPBP, TAPBPL, TAPT1,
TARBP1, TARBP2, TARDBP, TARS1, TARS2, TARS3, TAS2R14, TASOR, TASOR2, TASP1, TATDN1, TATDN2, TATDN3, TAX1BP1, TAX1BP3, TBC1D1, TBC1D10A, TBC1D10B, TBC1D12, TBC1D13, TBC1D14, TBC1D15, TBC1D16, TBC1D17, TBC1D19,
TBC1D2, TBC1D20, TBC1D22A, TBC1D22B, TBC1D23, TBC1D24, TBC1D25, TBC1D26, TBC1D2B, TBC1D3, TBC1D30, TBC1D32, TBC1D3C, TBC1D4, TBC1D5, TBC1D7, TBC1D8, TBC1D8B, TBC1D9, TBC1D9B, TBCA, TBCB, TBCC, TBCCD1, TBCD,
TBCE, TBCEL, TBCK, TBK1, TBKBP1, TBL1X, TBL1XR1, TBL1Y, TBL2, TBL3, TBP, TBPL1, TBR1, TBX2, TBXAS1, TBXT, TCAF1, TCAIM, TCEA1, TCEA2, TCEAL1, TCEAL2, TCEAL3, TCEAL4, TCEAL5,
TCEAL6, TCEAL7, TCEAL8, TCEAL9, TCEANC2, TCERG1, TCERG1L, TCF12, TCF20, TCF25, TCF3, TCF4, TCF7, TCF7L1, TCF7L2, TCFL5, TCHH, TCHP, TCIRG1, TCN2, TCOF1, TCP1, TCP10L, TCP11, TCP11L1,
TCTA, TCTN1, TCTN2, TCTN3, TDG, TDO2, TDP1, TDP2, TDRD3, TDRD6, TDRD7, TDRD9, TDRKH, TDRP, TEAD1, TEAD2, TEAD4, TEC, TECPR1, TECPR2, TECR, TECTA, TEDC1, TEDC2, TEF,
TEK, TEKT1, TEKT3, TEKT4, TELO2, TEN1, TENM1, TENM2, TENM3, TENM4, TENT2, TENT4A, TENT4B, TENT5A, TEP1, TEPSIN, TERF1, TERF2, TERF2IP, TERT, TES, TESC, TESK1, TESK2, TET2,
TET3, TEX10, TEX14, TEX15, TEX19, TEX2, TEX261, TEX264, TEX30, TF, TFAM, TFAP2B, TFB1M, TFB2M, TFCP2, TFCP2L1, TFDP1, TFDP2, TFE3, TFEB, TFG, TFIP11, TFPI, TFPI2, TFPT,
TFRC, TGDS, TGFA, TGFB1, TGFB1I1, TGFB2, TGFB3, TGFBI, TGFBR1, TGFBR2, TGFBR3, TGFBRAP1, TGIF1, TGIF2, TGIF2LX, TGM2, TGM3, TGOLN2, TGS1, THADA, THAP1, THAP10, THAP11, THAP12, THAP2,
THAP3, THAP4, THAP5, THAP6, THAP7, THAP8, THAP9, THBD, THBS1, THBS2, THBS3, THBS4, THEM4, THEM6, THEMIS2, THG1L, THNSL1, THNSL2, THOC1, THOC2, THOC3, THOC5, THOC6, THOC7, THOP1,
THRA, THRAP3, THRB, THSD1, THSD4, THSD7A, THTPA, THUMPD1, THUMPD2, THUMPD3, THY1, THYN1, TIA1, TIAL1, TIAM1, TIAM2, TICAM2, TICRR, TIE1, TIFA, TIGAR, TIGD1, TIGD5, TIGD7, TIMCC,
TIMELESS, TIMM10, TIMM10B, TIMM13, TIMM17A, TIMM17B, TIMM21, TIMM22, TIMM23B, TIMM29, TIMM44, TIMM50, TIMM8A, TIMM8B, TIMM9, TIMMDC1, TIMP1, TIMP2, TIMP3, TIMP4, TINAGL1, TINF2, TIPARP, TIPE2, TIPIN,
TIPRL, TJAP1, TJP1, TJP2, TK1, TK2, TKFC, TKT, TKTL1, TLCD3A, TLCD3B, TLCD4, TLCD5, TLE1, TLE2, TLE3, TLE4, TLE5, TLE6, TLK1, TLK2, TLL1, TLN1, TLN2, TLNRD1,
TLR1, TLR4, TLR5, TLR9, TM2D1, TM2D2, TM2D3, TM4SF1, TM4SF18, TM4SF19, TM6SF1, TM7SF2, TM7SF3, TM9SF1, TM9SF2, TM9SF3, TM9SF4, TMA16, TMA7, TMBIM1, TMBIM4, TMBIM6, TMC1, TMC2, TMC5,
TMC6, TMC7, TMCC1, TMCC2, TMCC3, TMCO1, TMCO4, TMCO6, TMED1, TMED10, TMED2, TMED3, TMED4, TMED5, TMED8, TMED9, TMEFF2, TMEM100, TMEM101, TMEM106B, TMEM106C, TMEM108, TMEM109, TMEM11, TMEM115,
TMEM116, TMEM117, TMEM119, TMEM121, TMEM121B, TMEM123, TMEM126A, TMEM126B, TMEM127, TMEM128, TMEM129, TMEM130, TMEM131, TMEM131L, TMEM132A, TMEM132B, TMEM132C, TMEM132D, TMEM132E, TMEM134, TMEM135, TMEM138, TMEM140, TMEM141, TMEM143,
TMEM144, TMEM145, TMEM147, TMEM14A, TMEM14B, TMEM14C, TMEM150A, TMEM151A, TMEM151B, TMEM160, TMEM161A, TMEM161B, TMEM163, TMEM164, TMEM165, TMEM167A, TMEM167B, TMEM168, TMEM169, TMEM17, TMEM170A, TMEM170B, TMEM175, TMEM176A, TMEM176B,
TMEM177, TMEM178A, TMEM179, TMEM179B, TMEM18, TMEM181, TMEM183A, TMEM184A, TMEM184B, TMEM184C, TMEM185A, TMEM186, TMEM187, TMEM192, TMEM196, TMEM198, TMEM200A, TMEM201, TMEM203, TMEM204, TMEM205, TMEM208, TMEM209, TMEM212, TMEM214,
TMEM216, TMEM218, TMEM219, TMEM220, TMEM222, TMEM223, TMEM229B, TMEM230, TMEM231, TMEM232, TMEM235, TMEM236, TMEM237, TMEM242, TMEM243, TMEM245, TMEM248, TMEM25, TMEM254, TMEM255A, TMEM258, TMEM259, TMEM260, TMEM263, TMEM266,
TMEM267, TMEM268, TMEM273, TMEM33, TMEM35A, TMEM35B, TMEM38A, TMEM38B, TMEM39B, TMEM41A, TMEM41B, TMEM42, TMEM43, TMEM44, TMEM45A, TMEM47, TMEM50A, TMEM50B, TMEM51, TMEM53, TMEM54, TMEM59, TMEM59L, TMEM61, TMEM62,
TMEM63A, TMEM63B, TMEM63C, TMEM64, TMEM65, TMEM67, TMEM68, TMEM69, TMEM70, TMEM71, TMEM72, TMEM74, TMEM79, TMEM80, TMEM86A, TMEM87A, TMEM8B, TMEM9, TMEM94, TMEM97, TMEM98, TMEM9B, TMF1, TMLHE, TMOD1,
TMOD2, TMOD3, TMOD4, TMPO, TMPRSS11F, TMPRSS13, TMPRSS5, TMSB10, TMSB15A, TMSB4X, TMT1A, TMTC1, TMTC2, TMTC3, TMTC4, TMUB1, TMUB2, TMX1, TMX2, TMX3, TMX4, TNC, TNFAIP1, TNFAIP2, TNFAIP3,
TNFAIP8, TNFRSF10B, TNFRSF14, TNFRSF19, TNFRSF1A, TNFRSF1B, TNFRSF21, TNFRSF25, TNFSF10, TNFSF13, TNIK, TNIP1, TNIP2, TNIP3, TNK2, TNKS, TNKS2, TNNC2, TNNI3K, TNNT2, TNNT3, TNP1, TNPO1, TNPO2, TNPO3,
TNR, TNRC18, TNRC6A, TNRC6B, TNRC6C, TNS1, TNS2, TNS3, TOB1, TOB2, TOE1, TOGARAM1, TOLLIP, TOM1, TOM1L1, TOM1L2, TOMM20, TOMM22, TOMM34, TOMM40, TOMM40L, TOMM5, TOMM6, TOMM7, TOMM70,
TOP1, TOP1MT, TOP2A, TOP2B, TOP3A, TOP3B, TOP6BL, TOPBP1, TOPORS, TOR1A, TOR1AIP1, TOR1AIP2, TOR1B, TOR2A, TOR3A, TOX, TOX2, TOX3, TOX4, TP53, TP53BP1, TP53BP2, TP53I11, TP53I13, TP53I3,
TP53INP1, TP53INP2, TP53RK, TP53TG3B, TP53TG5, TP63, TP73, TPBG, TPCN1, TPCN2, TPD52, TPD52L1, TPD52L2, TPGS1, TPGS2, TPH1, TPI1, TPK1, TPM1, TPM2, TPM3, TPM4, TPMT, TPP1, TPP2,
TPPP, TPPP2, TPPP3, TPR, TPRA1, TPRG1L, TPRKB, TPRN, TPST1, TPST2, TPT1, TPTE2, TPX2, TRA2A, TRA2B, TRABD, TRADD, TRAF1, TRAF2, TRAF3, TRAF3IP2, TRAF3IP3, TRAF4, TRAF6, TRAF7,
TRAFD1, TRAIP, TRAK1, TRAK2, TRAM1, TRAM1L1, TRAM2, TRANK1, TRAP1, TRAPPC1, TRAPPC10, TRAPPC11, TRAPPC12, TRAPPC13, TRAPPC14, TRAPPC2, TRAPPC2L, TRAPPC3, TRAPPC4, TRAPPC5, TRAPPC6B, TRAPPC8, TRAPPC9, TRDMT1, TREM2,
TRERF1, TREX1, TRH, TRHDE, TRIAP1, TRIB1, TRIB2, TRIB3, TRIM11, TRIM13, TRIM14, TRIM16, TRIM16L, TRIM17, TRIM2, TRIM22, TRIM23, TRIM24, TRIM25, TRIM26, TRIM27, TRIM28, TRIM29, TRIM3, TRIM32,
TRIM33, TRIM35, TRIM36, TRIM37, TRIM38, TRIM4, TRIM41, TRIM44, TRIM46, TRIM47, TRIM5, TRIM52, TRIM54, TRIM59, TRIM6, TRIM62, TRIM65, TRIM66, TRIM67, TRIM69, TRIM74, TRIM8, TRIM9, TRIO, TRIOBP,
TRIP10, TRIP11, TRIP12, TRIP13, TRIP4, TRIP6, TRIQK, TRIR, TRIT1, TRMO, TRMT1, TRMT10B, TRMT10C, TRMT11, TRMT112, TRMT2A, TRMT2B, TRMT5, TRMT6, TRMT61A, TRMT61B, TRMT9B, TRNAU1AP, TRNT1, TRO,
TROAP, TRPC1, TRPC4, TRPC4AP, TRPC5, TRPM2, TRPM3, TRPM4, TRPM6, TRPM7, TRPS1, TRPT1, TRPV2, TRPV3, TRRAP, TRUB1, TRUB2, TSC1, TSC2, TSC22D1, TSC22D2, TSC22D3, TSC22D4, TSEN15, TSEN2,
TSEN34, TSEN54, TSFM, TSG101, TSHZ1, TSHZ2, TSHZ3, TSKS, TSKU, TSLIG1, TSLIG2, TSLIG3A, TSLIG3B, TSLIG3C, TSLP, TSN, TSNARE1, TSNAX, TSNAXIP1, TSPAN1, TSPAN11, TSPAN12, TSPAN13, TSPAN14, TSPAN15,
TSPAN17, TSPAN18, TSPAN2, TSPAN3, TSPAN31, TSPAN33, TSPAN4, TSPAN5, TSPAN6, TSPAN7, TSPAN8, TSPAN9, TSPO, TSPOAP1, TSPY2, TSPYL1, TSPYL2, TSPYL4, TSPYL5, TSR1, TSR2, TSR3, TSSC4, TSSK1B, TSSK2,
TSSK3, TSSK6, TST, TSTD1, TSTD2, TTBK1, TTBK2, TTC1, TTC12, TTC13, TTC14, TTC17, TTC19, TTC21A, TTC21B, TTC23, TTC27, TTC28, TTC29, TTC3, TTC31, TTC32, TTC33, TTC38, TTC39A,
TTC39B, TTC39C, TTC4, TTC5, TTC7A, TTC7B, TTC8, TTC9, TTC9B, TTC9C, TTF1, TTF2, TTI1, TTI2, TTK, TTL, TTLL1, TTLL10, TTLL11, TTLL12, TTLL3, TTLL4, TTLL5, TTLL6, TTLL7,
TTLL9, TTN, TTPAL, TTR, TTYH1, TTYH2, TTYH3, TUB, TUBA1A, TUBA1B, TUBA1C, TUBA3C, TUBA3D, TUBA3E, TUBA4A, TUBA8, TUBAL3, TUBB, TUBB1, TUBB2A, TUBB2B, TUBB3, TUBB4A, TUBB4B, TUBB6,
TUBB8, TUBD1, TUBE1, TUBG1, TUBG2, TUBGCP2, TUBGCP3, TUBGCP4, TUBGCP5, TUBGCP6, TUFM, TUFT1, TULP1, TULP3, TULP4, TUSC1, TUSC2, TUSC3, TUT1, TUT4, TUT7, TWF1, TWF2, TWIST1, TWNK,
TWSG1, TXLNA, TXLNB, TXLNG, TXN, TXN2, TXNDC11, TXNDC12, TXNDC15, TXNDC16, TXNDC17, TXNDC2, TXNDC5, TXNDC9, TXNIP, TXNL1, TXNL4A, TXNL4B, TXNRD1, TXNRD2, TXNRD3, TYK2, TYMP, TYMS, TYMSOS,
TYRO3, TYRP1, TYSND1, TYW1, TYW2, TYW3, U2AF1, U2AF1L4, U2AF2, U2SURP, UACA, UAP1, UAP1L1, UBA1, UBA2, UBA3, UBA5, UBA52, UBA6, UBA7, UBAC1, UBAC2, UBALD2, UBAP1, UBAP2,
UBAP2L, UBASH3B, UBB, UBC, UBE2A, UBE2B, UBE2C, UBE2D1, UBE2D2, UBE2D3, UBE2D4, UBE2E1, UBE2E2, UBE2E3, UBE2F, UBE2G1, UBE2H, UBE2I, UBE2J1, UBE2J2, UBE2K, UBE2L3, UBE2L6, UBE2M, UBE2N,
UBE2NL, UBE2O, UBE2Q1, UBE2Q2, UBE2QL1, UBE2R2, UBE2S, UBE2U, UBE2V1, UBE2V2, UBE2W, UBE2Z, UBE3A, UBE3B, UBE3C, UBE4A, UBE4B, UBFD1, UBIAD1, UBL3, UBL4A, UBL5, UBL7, UBLCP1, UBN1,
UBN2, UBOX5, UBP1, UBQLN1, UBQLN2, UBQLN3, UBQLN4, UBR1, UBR2, UBR3, UBR4, UBR5, UBR7, UBTD1, UBTD2, UBTF, UBXN1, UBXN10, UBXN11, UBXN2B, UBXN4, UBXN6, UBXN7, UCHL1, UCHL3,
UCHL5, UCK1, UCK2, UCKL1, UCP2, UEVLD, UFC1, UFD1, UFL1, UFM1, UFSP2, UGCG, UGDH, UGGT1, UGGT2, UGP2, UGT1A4, UGT3A2, UGT8, UHMK1, UHRF2, UIMC1, ULK1, ULK2, ULK3,
ULK4, UMOD, UMPS, UNC119, UNC119B, UNC13A, UNC13B, UNC13C, UNC45A, UNC45B, UNC50, UNC5A, UNC5B, UNC5C, UNC5D, UNC79, UNC80, UNC93B1, UNG, UNK, UNKL, UPB1, UPF1, UPF2, UPF3A,
UPF3B, UPP1, UPRT, UQCC1, UQCC2, UQCC3, UQCC4, UQCC6, UQCR10, UQCR11, UQCRB, UQCRC1, UQCRC2, UQCRFS1, UQCRH, UQCRQ, URB1, URGCP, URI1, URM1, UROD, UROS, USE1, USF2, USF3,
USH1C, USH1G, USHBP1, USO1, USP1, USP10, USP11, USP12, USP13, USP14, USP15, USP16, USP17L10, USP17L13, USP17L15, USP17L18, USP17L20, USP17L21, USP17L25, USP17L26, USP17L27, USP17L28, USP17L29, USP17L30, USP17L5,
USP18, USP19, USP2, USP20, USP21, USP22, USP24, USP25, USP28, USP3, USP30, USP31, USP32, USP33, USP34, USP36, USP37, USP38, USP39, USP4, USP40, USP42, USP43, USP45, USP46,
USP47, USP48, USP49, USP5, USP53, USP54, USP6NL, USP7, USP8, USP9X, USP9Y, USPL1, UST, UTP11, UTP14A, UTP14C, UTP15, UTP18, UTP20, UTP23, UTP25, UTP3, UTP4, UTP6, UTRN,
UTS2, UTY, UVRAG, UXS1, UXT, VAC14, VAMP1, VAMP2, VAMP3, VAMP4, VAMP5, VAMP7, VAMP8, VANGL1, VANGL2, VAPA, VAPB, VARS1, VARS2, VASH1, VASH2, VASN, VASP, VAT1, VAT1L,
VAV2, VAV3, VBP1, VCAM1, VCAN, VCF1, VCF2, VCL, VCP, VCPIP1, VCPKMT, VDAC1, VDAC2, VDAC3, VEGFA, VEGFB, VEGFC, VEGFD, VENTX, VEPH1, VEZF1, VEZT, VGF, VGLL4, VHL,
VILL, VIM, VIP, VIPAS39, VIPR1, VIPR2, VIRMA, VKORC1, VKORC1L1, VLDLR, VMA12, VMA21, VMA22, VMAC, VMP1, VOPP1, VPS13A, VPS13B, VPS13C, VPS13D, VPS16, VPS18, VPS25, VPS26A, VPS26B,
VPS26C, VPS28, VPS29, VPS33A, VPS33B, VPS35, VPS35L, VPS36, VPS37A, VPS37B, VPS37C, VPS37D, VPS39, VPS41, VPS45, VPS4A, VPS4B, VPS50, VPS51, VPS52, VPS53, VPS54, VPS72, VPS8, VPS9D1,
VRK1, VRK2, VRK3, VSIG4, VSIG8, VSIR, VSNL1, VSTM2A, VSTM2B, VSTM2L, VSTM4, VTA1, VTI1A, VTI1B, VWA1, VWA3A, VWA5A, VWA5B2, VWA7, VWA8, VWF, VXN, WAC, WAPL, WARS1,
WARS2, WASF1, WASF2, WASF3, WASHC2A, WASHC3, WASHC4, WASHC5, WASL, WBP1, WBP11, WBP1L, WBP2, WBP2NL, WBP4, WDCP, WDFY1, WDFY2, WDFY3, WDHD1, WDPCP, WDR1, WDR11, WDR12, WDR13,
WDR17, WDR18, WDR19, WDR20, WDR24, WDR25, WDR26, WDR27, WDR3, WDR31, WDR33, WDR35, WDR36, WDR37, WDR4, WDR41, WDR43, WDR44, WDR45, WDR45B, WDR46, WDR47, WDR48, WDR5, WDR54,
WDR55, WDR59, WDR5B, WDR6, WDR62, WDR7, WDR70, WDR73, WDR74, WDR75, WDR77, WDR81, WDR82, WDR83, WDR86, WDR87, WDR89, WDR90, WDR91, WDR97, WDTC1, WEE1, WFDC1, WFIKKN2, WFS1,
WHAMM, WHR1, WHRN, WIF1, WIPF1, WIPF2, WIPF3, WIPI1, WIPI2, WIZ, WLS, WNK1, WNK2, WNK3, WNK4, WNT10B, WNT11, WNT2, WNT2B, WNT5A, WNT7B, WRAP53, WRAP73, WRNIP1, WSB1,
WSB2, WSCD1, WSCD2, WTAP, WTIP, WWC1, WWC2, WWC3, WWOX, WWP1, WWP2, WWTR1, XAB2, XAF1, XAGE1B, XBP1, XDH, XIAP, XIRP2, XK, XKR4, XKR6, XPA, XPC, XPNPEP1,
XPNPEP3, XPO1, XPO4, XPO5, XPO6, XPO7, XPOT, XPR1, XRCC1, XRCC3, XRCC4, XRCC5, XRCC6, XRN1, XRN2, XRRA1, XTBD1, XXYLT1, XYLB, XYLT1, YAF2, YAP1, YARS1, YARS2, YBX1,
YBX2, YBX3, YDJC, YEATS2, YEATS4, YES1, YG018, YIF1A, YIF1B, YIPF1, YIPF2, YIPF3, YIPF4, YIPF5, YIPF6, YJU2, YJU2B, YKT6, YLPM1, YME1L1, YOD1, YP021, YPEL1, YPEL2, YPEL3,
YPEL4, YPEL5, YRDC, YTHDC1, YTHDC2, YTHDF1, YTHDF2, YWHAB, YWHAE, YWHAG, YWHAH, YWHAH-AS1, YWHAQ, YWHAZ, YY1, YY1AP1, YY2, ZACN, ZAP70, ZBED11, ZBED3, ZBED4, ZBED5, ZBED8, ZBED8L,
ZBTB1, ZBTB10, ZBTB11, ZBTB14, ZBTB16, ZBTB17, ZBTB18, ZBTB2, ZBTB20, ZBTB21, ZBTB22, ZBTB24, ZBTB26, ZBTB33, ZBTB34, ZBTB35, ZBTB38, ZBTB4, ZBTB40, ZBTB41, ZBTB43, ZBTB44, ZBTB45, ZBTB46, ZBTB47,
ZBTB48, ZBTB49, ZBTB5, ZBTB6, ZBTB7A, ZBTB7B, ZBTB8A, ZBTB9, ZC2HC1A, ZC2HC1C, ZC3H10, ZC3H11A, ZC3H12A, ZC3H12B, ZC3H12C, ZC3H13, ZC3H14, ZC3H15, ZC3H18, ZC3H3, ZC3H4, ZC3H6, ZC3H7A, ZC3H7B, ZC3HAV1,
ZC3HAV1L, ZC3HC1, ZC4H2, ZCCHC10, ZCCHC12, ZCCHC14, ZCCHC17, ZCCHC24, ZCCHC3, ZCCHC7, ZCCHC8, ZCRB1, ZCWPW1, ZCWPW2, ZDHHC1, ZDHHC11, ZDHHC13, ZDHHC14, ZDHHC15, ZDHHC16, ZDHHC17, ZDHHC18, ZDHHC2, ZDHHC20, ZDHHC21,
ZDHHC22, ZDHHC23, ZDHHC24, ZDHHC3, ZDHHC4, ZDHHC5, ZDHHC6, ZDHHC7, ZDHHC8, ZDHHC9, ZEB1, ZEB2, ZER1, ZFAND1, ZFAND2A, ZFAND2B, ZFAND3, ZFAND4, ZFAND5, ZFAND6, ZFAT, ZFC3H1, ZFHX2, ZFHX3, ZFHX4,
ZFP1, ZFP14, ZFP28, ZFP3, ZFP30, ZFP36, ZFP36L1, ZFP36L2, ZFP41, ZFP42, ZFP62, ZFP64, ZFP82, ZFP90, ZFP91, ZFPL1, ZFPM2, ZFR, ZFR2, ZFTRAF1, ZFX, ZFYVE1, ZFYVE16, ZFYVE19, ZFYVE21,
ZFYVE26, ZFYVE27, ZFYVE28, ZFYVE9, ZGPAT, ZGRF1, ZHX1, ZHX2, ZHX3, ZIC1, ZIC2, ZIC3, ZIC4, ZIK1, ZKSCAN1, ZKSCAN2, ZKSCAN4, ZKSCAN5, ZKSCAN7, ZKSCAN8, ZMAT1, ZMAT2, ZMAT3, ZMAT4, ZMAT5,
ZMIZ1, ZMIZ2, ZMPSTE24, ZMYM2, ZMYM3, ZMYM4, ZMYM5, ZMYM6, ZMYND10, ZMYND11, ZMYND12, ZMYND19, ZMYND8, ZNF106, ZNF107, ZNF112, ZNF12, ZNF132, ZNF133, ZNF134, ZNF135, ZNF136, ZNF138, ZNF14, ZNF140,
ZNF141, ZNF142, ZNF143, ZNF146, ZNF148, ZNF155, ZNF16, ZNF160, ZNF169, ZNF174, ZNF175, ZNF177, ZNF18, ZNF180, ZNF181, ZNF182, ZNF184, ZNF185, ZNF189, ZNF195, ZNF197, ZNF2, ZNF20, ZNF200, ZNF202,
ZNF205, ZNF207, ZNF208, ZNF211, ZNF212, ZNF213, ZNF217, ZNF219, ZNF22, ZNF221, ZNF222, ZNF223, ZNF224, ZNF226, ZNF227, ZNF229, ZNF23, ZNF230, ZNF232, ZNF236, ZNF239, ZNF24, ZNF248, ZNF25, ZNF250,
ZNF251, ZNF254, ZNF256, ZNF26, ZNF263, ZNF264, ZNF266, ZNF267, ZNF268, ZNF273, ZNF274, ZNF275, ZNF276, ZNF277, ZNF28, ZNF280D, ZNF281, ZNF282, ZNF284, ZNF285, ZNF286A, ZNF287, ZNF292, ZNF3, ZNF30,
ZNF300, ZNF302, ZNF317, ZNF318, ZNF319, ZNF32, ZNF321P, ZNF322, ZNF324, ZNF326, ZNF331, ZNF333, ZNF334, ZNF335, ZNF337, ZNF33A, ZNF33B, ZNF341, ZNF343, ZNF346, ZNF347, ZNF35, ZNF354A, ZNF354B, ZNF354C,
ZNF358, ZNF362, ZNF365, ZNF37A, ZNF384, ZNF385A, ZNF385B, ZNF394, ZNF395, ZNF397, ZNF398, ZNF404, ZNF407, ZNF408, ZNF41, ZNF410, ZNF414, ZNF415, ZNF418, ZNF419, ZNF420, ZNF423, ZNF426, ZNF428, ZNF429,
ZNF43, ZNF430, ZNF431, ZNF436, ZNF438, ZNF44, ZNF440, ZNF441, ZNF443, ZNF444, ZNF445, ZNF446, ZNF449, ZNF45, ZNF451, ZNF461, ZNF462, ZNF468, ZNF471, ZNF473, ZNF479, ZNF48, ZNF483, ZNF484, ZNF488,
ZNF493, ZNF496, ZNF500, ZNF501, ZNF502, ZNF503, ZNF506, ZNF507, ZNF510, ZNF511, ZNF512, ZNF512B, ZNF513, ZNF514, ZNF516, ZNF517, ZNF518B, ZNF519, ZNF521, ZNF526, ZNF527, ZNF528, ZNF529, ZNF530, ZNF532,
ZNF536, ZNF540, ZNF544, ZNF549, ZNF550, ZNF551, ZNF555, ZNF557, ZNF558, ZNF559, ZNF561, ZNF562, ZNF563, ZNF565, ZNF566, ZNF568, ZNF569, ZNF574, ZNF575, ZNF576, ZNF577, ZNF579, ZNF580, ZNF581, ZNF582,
ZNF583, ZNF584, ZNF585A, ZNF585B, ZNF586, ZNF587, ZNF589, ZNF592, ZNF593, ZNF594, ZNF595, ZNF596, ZNF598, ZNF599, ZNF600, ZNF605, ZNF606, ZNF607, ZNF609, ZNF610, ZNF611, ZNF613, ZNF614, ZNF615, ZNF616,
ZNF618, ZNF619, ZNF620, ZNF621, ZNF622, ZNF623, ZNF627, ZNF629, ZNF630, ZNF638, ZNF639, ZNF641, ZNF644, ZNF646, ZNF649, ZNF652, ZNF653, ZNF655, ZNF658, ZNF662, ZNF664, ZNF667, ZNF668, ZNF670, ZNF671,
ZNF672, ZNF674, ZNF677, ZNF678, ZNF680, ZNF682, ZNF687, ZNF688, ZNF689, ZNF691, ZNF692, ZNF697, ZNF7, ZNF704, ZNF706, ZNF707, ZNF708, ZNF71, ZNF711, ZNF714, ZNF717, ZNF721, ZNF74, ZNF740, ZNF746,
ZNF747, ZNF750, ZNF75A, ZNF75D, ZNF76, ZNF764, ZNF765, ZNF766, ZNF768, ZNF770, ZNF771, ZNF772, ZNF773, ZNF775, ZNF776, ZNF777, ZNF778, ZNF780A, ZNF780B, ZNF781, ZNF783, ZNF784, ZNF785, ZNF787, ZNF788P,
ZNF789, ZNF790, ZNF791, ZNF793, ZNF8, ZNF800, ZNF804A, ZNF804B, ZNF805, ZNF81, ZNF813, ZNF814, ZNF816, ZNF821, ZNF827, ZNF83, ZNF830, ZNF836, ZNF84, ZNF862, ZNF875, ZNF879, ZNF880, ZNF90, ZNF91,
ZNF92, ZNF98, ZNFX1, ZNG1A, ZNG1B, ZNG1E, ZNG1F, ZNHIT1, ZNHIT2, ZNHIT3, ZNHIT6, ZNRD2, ZNRF1, ZNRF2, ZNRF3, ZNRF4, ZP2, ZP3, ZPR1, ZRANB1, ZRANB2, ZRANB3, ZSCAN1, ZSCAN12, ZSCAN16,
ZSCAN18, ZSCAN2, ZSCAN21, ZSCAN25, ZSCAN29, ZSCAN30, ZSCAN32, ZSCAN5A, ZSCAN9, ZSWIM1, ZSWIM3, ZSWIM6, ZSWIM7, ZSWIM8, ZUP1, ZW10, ZWILCH, ZWINT, ZXDB, ZXDC, ZYG11B, ZYX, ZZEF1, ZZZ3
